# TG(15:0/20:2n6/20:5(5Z,8Z,11Z,14Z,17Z))

Organism: Homo sapiens
Source: Harmonizome dataset HMDB Metabolites of Enzymes
Set type: metabolite
Association: protein-metabolite associations by manual literature curation
Measurement: association by literature curation

Genes (34):
- APOA1 (apolipoprotein A1)
- APOA4 (apolipoprotein A4)
- APOA5 (apolipoprotein A5)
- APOB (apolipoprotein B)
- APOC3 (apolipoprotein C3)
- APOE (apolipoprotein E)
- CD36 (CD36 molecule (CD36 blood group))
- CEL (carboxyl ester lipase)
- CES1 (carboxylesterase 1)
- CETP (cholesteryl ester transfer protein)
- CPT1A (carnitine palmitoyltransferase 1A)
- CPT1B (carnitine palmitoyltransferase 1B)
- CPT2 (carnitine palmitoyltransferase 2)
- DGAT1 (diacylglycerol O-acyltransferase 1)
- DGAT2 (diacylglycerol O-acyltransferase 2)
- LIPA (lipase A, lysosomal acid type)
- LIPC (lipase C, hepatic type)
- LIPE (lipase E, hormone sensitive type)
- LIPF (lipase F, gastric type)
- LIPG (lipase G, endothelial type)
- LPL (lipoprotein lipase)
- MGLL (monoglyceride lipase)
- MOGAT1 (monoacylglycerol O-acyltransferase 1)
- MOGAT2 (monoacylglycerol O-acyltransferase 2)
- MOGAT3 (monoacylglycerol O-acyltransferase 3)
- MTTP (microsomal triglyceride transfer protein)
- P4HB (prolyl 4-hydroxylase subunit beta)
- PLB1 (phospholipase B1)
- PNLIP (pancreatic lipase)
- PNLIPRP1 (pancreatic lipase related protein 1)
- PNLIPRP2 (pancreatic lipase related protein 2 (gene/pseudogene))
- PNPLA3 (patatin like domain 3, 1-acylglycerol-3-phosphate O-acyltransferase)
- PNPLA4 (patatin like domain 4, phospholipase and triacylglycerol lipase)
- SLC27A1 (solute carrier family 27 member 1)

Link: http://www.hmdb.ca/metabolites/HMDB43478
